Organism: Homo sapiens
Source: Harmonizome dataset GeneSigDB Published Gene Signatures
Set type: PubMedID
Association: gene-PubMedID associations by PubMedID of publication reporting gene signature
Measurement: association by data aggregation

Genes (60):
- A2M (alpha-2-macroglobulin)
- ADGRL4 (adhesion G protein-coupled receptor L4)
- APOC1 (apolipoprotein C1)
- ARHGAP29 (Rho GTPase activating protein 29)
- C1QA (complement C1q A chain)
- C1R (complement C1r)
- C1S (complement C1s)
- CALD1 (caldesmon 1)
- CAV2 (caveolin 2)
- CCN1 (cellular communication network factor 1)
- CD93 (CD93 molecule)
- CDH11 (cadherin 11)
- CFHR1 (complement factor H related 1)
- COL12A1 (collagen type XII alpha 1 chain)
- COL1A2 (collagen type I alpha 2 chain)
- COL3A1 (collagen type III alpha 1 chain)
- COL4A1 (collagen type IV alpha 1 chain)
- COL4A2 (collagen type IV alpha 2 chain)
- CXCL12 (C-X-C motif chemokine ligand 12)
- CYBRD1 (cytochrome b reductase 1)
- DAB2 (DAB adaptor protein 2)
- DEPP1 (DEPP autophagy regulator 1)
- FBN1 (fibrillin 1)
- FCHO2 (FCH and mu domain containing endocytic adaptor 2)
- FERMT2 (FERM domain containing kindlin 2)
- FN1 (fibronectin 1)
- FSTL1 (follistatin like 1)
- GABBR1 (gamma-aminobutyric acid type B receptor subunit 1)
- GASK1B (golgi associated kinase 1B)
- GJA1 (gap junction protein alpha 1)
- HNMT (histamine N-methyltransferase)
- IFI27 (interferon alpha inducible protein 27)
- IGFBP7 (insulin like growth factor binding protein 7)
- LAMB1 (laminin subunit beta 1)
- LIFR (LIF receptor subunit alpha)
- NFIB (nuclear factor I B)
- NNMT (nicotinamide N-methyltransferase)
- NR2F2 (nuclear receptor subfamily 2 group F member 2)
- OSMR (oncostatin M receptor)
- PDGFRA (platelet derived growth factor receptor alpha)
- RHOBTB3 (Rho related BTB domain containing 3)
- RND3 (Rho family GTPase 3)
- RPE (ribulose-5-phosphate-3-epimerase)
- SASH1 (SAM and SH3 domain containing 1)
- SEPTIN10 (septin 10)
- SERPING1 (serpin family G member 1)
- SLC1A3 (solute carrier family 1 member 3)
- SPARC (secreted protein acidic and cysteine rich)
- SPARCL1 (SPARC like 1)
- SPRED1 (sprouty related EVH1 domain containing 1)
- TCIM (transcriptional and immune response regulator)
- TJP1 (tight junction protein 1)
- TMEM47 (transmembrane protein 47)
- TNC (tenascin C)
- TNS1 (tensin 1)
- TNS3 (tensin 3)
- TPM1 (tropomyosin 1)
- VCAM1 (vascular cell adhesion molecule 1)
- WWTR1 (WW domain containing transcription regulator 1)
- YAP1 (Yes1 associated transcriptional regulator)

Gene list: 17304354-Table5s
Study: PMID:17304354
Link: http://genesigdb.org/genesigdb/signaturedetail.jsp?signatureId=17304354-Table5s
